Organism: Homo sapiens
Source: miEAA, miRTarBase mature

microRNAs (10):
hsa-miR-1237-3p, hsa-miR-1248, hsa-miR-192-5p, hsa-miR-215-5p, hsa-miR-4490, hsa-miR-4774-5p, hsa-miR-4777-3p, hsa-miR-629-5p, hsa-miR-6839-3p, hsa-miR-6868-3p

microRNA set: DHFR2
